# Cell-cell Junction Assembly (GO:0007043)

Organism: Homo sapiens
Source: Enrichr library GO Biological Process 2026
Set type: genes annotated to a Gene Ontology biological process
Resource: http://www.geneontology.org/

Genes (75):
- CDH10 (cadherin 10)
- CLDN5 (claudin 5)
- TRPV4 (transient receptor potential cation channel subfamily V member 4)
- CDH1 (cadherin 1)
- GJB1 (gap junction protein beta 1)
- CDH22 (cadherin 22)
- TLN2 (talin 2)
- EPB41L3 (erythrocyte membrane protein band 4.1 like 3)
- CDH4 (cadherin 4)
- RHOA (ras homolog family member A)
- CLDN19 (claudin 19)
- JUP (junction plakoglobin)
- LIM2 (lens intrinsic membrane protein 2)
- DSG2 (desmoglein 2)
- SMAD7 (SMAD family member 7)
- CDH19 (cadherin 19)
- DSG3 (desmoglein 3)
- JAM3 (junctional adhesion molecule 3)
- CDH7 (cadherin 7)
- GJA4 (gap junction protein alpha 4)
- ACTB (actin beta)
- TBCD (tubulin folding cofactor D)
- TLN1 (talin 1)
- GJC1 (gap junction protein gamma 1)
- PRKCA (protein kinase C alpha)
- PATJ (PATJ crumbs cell polarity complex component)
- FSCN1 (fascin actin-bundling protein 1)
- CDH24 (cadherin 24)
- PKP2 (plakophilin 2)
- CLDN12 (claudin 12)
- CLDN18 (claudin 18)
- AMOT (angiomotin)
- FBF1 (Fas binding factor 1)
- CDH15 (cadherin 15)
- CNTNAP1 (contactin associated protein 1)
- PKP3 (plakophilin 3)
- CLDN11 (claudin 11)
- CDH8 (cadherin 8)
- CDHR3 (cadherin related family member 3)
- TJP1 (tight junction protein 1)
- CDH13 (cadherin 13)
- GJA5 (gap junction protein alpha 5)
- CDH5 (cadherin 5)
- FLCN (folliculin)
- ACTG1 (actin gamma 1)
- ZNF703 (zinc finger protein 703)
- CDH12 (cadherin 12)
- PKN2 (protein kinase N2)
- CDH2 (cadherin 2)
- MPDZ (multiple PDZ domain crumbs cell polarity complex component)
- CTNNB1 (catenin beta 1)
- GJD3 (gap junction protein delta 3)
- RHOC (ras homolog family member C)
- CDH20 (cadherin 20)
- CDH18 (cadherin 18)
- CDH26 (cadherin 26)
- GJB2 (gap junction protein beta 2)
- PKP1 (plakophilin 1)
- CDH9 (cadherin 9)
- PARD6B (par-6 family cell polarity regulator beta)
- GJB6 (gap junction protein beta 6)
- VCL (vinculin)
- PIP5K1C (phosphatidylinositol-4-phosphate 5-kinase type 1 gamma)
- DSG1 (desmoglein 1)
- RAMP2 (receptor activity modifying protein 2)
- GJA1 (gap junction protein alpha 1)
- CDH11 (cadherin 11)
- CDH3 (cadherin 3)
- PAK2 (p21 (RAC1) activated kinase 2)
- CDH17 (cadherin 17)
- CD9 (CD9 molecule)
- WDR1 (WD repeat domain 1)
- PKP4 (plakophilin 4)
- CTNNA1 (catenin alpha 1)
- CDH6 (cadherin 6)
